# ZNF484 (zinc finger protein 484)

Organism: Homo sapiens
Source: ChEA3 tissue library, prostate
Content: genes co-expressed with the factor in samples of this tissue

Co-expressed genes (300):
TMTC3, ZMYM2, ERCC6L2, PIGN, TASOR2, HECTD1, STRN3, ATR, RIC1, PPP4R2, BIRC2, FKBP14, SEC23A, VPS8, ZNF510, ADAM17, RP11-470B22.1, QTRT2, RLIM, HMGN4, ZNF805, WDR11, FASTKD3, LINS1, ZBED6,
ZNF451, POLK, DLGAP5, RP11-643G16.4, PTAR1, BAG4, NUFIP2, CACUL1, TOR1AIP2, GAPVD1, RLIG1, DNAJC13, SETX, LNPEP, SMC5, MIB1, VCPIP1, DNAJB14, RB1CC1, CBL, ERBIN, ZNF254, BRWD1, DPP8, WASHC4,
CUL5, RAPGEF6, APC, CTC-455F18.3, USP37, STX6, SETD2, DUSP11, IQGAP1, ICE1, CHIC1, RFX7, RBAK, PSMB3, RP11-255H23.2, ZFYVE16, RANBP17, ZNF782, ZNF260, CLIC4, ABCE1, PGGT1B, NRIP1, PSME4, REST,
TRPM7, RIF1, WRN, RBM48, RP11-601H16.1, NUP155, SNX13, PLEKHA8, NF1, MRPL19, GJC1, DYRK1A, ZDBF2, ZNF148, LRRC37A16P, FKTN, ASXL2, TMEM161B, BIRC6, RBM12B, ZNF189, FBXO9, TTC27, DYNC2H1, INVS,
CAND1, ZNF560, SBNO1, UBR1, ZNF426, VPS26C, PAXBP1, STXBP4, CSE1L, NCKAP1, IREB2, KATNBL1P3, ZNF680, MLH3, ARL5A, ARFGEF2, LGSN, ATP11B, RSPRY1, CEP192, CEP350, ZNF227, MGA, KLHL15, DCUN1D1,
DDX52, ARID2, SP3, GPR151, STX17, CHM, LIN7C, LATS1, AQR, MSH6, MED1, USP15, MIER3, MDN1, MLLT10, CTDSPL2, SF3A3P2, RICTOR, XPO5, ZNF507, MRPS30, SLC25A32, IBTK, PCM1, CPNE8,
ZNF543, USP34, SMCHD1, KLHL11, FRYL, RRM2B, TRAPPC8, DENND4C, LCORL, ZC3H11A, CHD8, FNIP1, MICB, ZNF354C, ZNF24, NPAT, ZNF112, ZNF808, HELLS, ICE2, TRIP11, ZNF286A, USP38, MED6, ZNF81,
SENP5, USP9X, MTREX, BRWD3, RFC1, PANK3, ZNF780A, FEM1B, EIF2AK2, SENP1, CPSF2, RAB8B, PALS2, RALGAPA1, UTP20, NBAS, RAB30, SLC35G1, PHF3, ZNF638, AGTPBP1, AP5M1, AP1G1, TAOK1, HELZ,
ZNF229, ZNF12, BNIP2, SNX16, SLC35A5, UBR5, OTULIN, GPATCH2L, SMARCAD1, SMAD5, SCAI, MED23, ZNF253, PPP1CC, ZNF41, ANKRD28, DENND4A, MFAP3, RNF20, YTHDC2, PIK3C2A, LTN1, COMMD10, CNOT1, LMBRD2,
MRE11, CEP70, TEX10, FRS2, ZNF45, ZBTB34, CDC42SE2, MTX3, CARNMT1, SLC4A7, DDX18, CRYBG3, XRN1, ZNF407, MTRNR2L12, PTPN4, AFG2A, ARFGEF1, SLC25A30, USP47, ESCO1, ZNF91, MTRNR2L4, RC3H1, NSD3,
PTBP3, MAP3K2, CAPN7, CRKL, AKAP11, ZNF146, MORC3, CTC-463N11.1, ZC3HAV1, USP45, HCFC2, MED13, ZNF800, ASCC3, NAMPTP1, SPAST, FANCC, ZFAND1, PALS1, RBM12, CEP97, SIRT1, FBXO30, MTRNR2L1, TUBGCP5,
RBM27, ZNF460, NCBP1, ZNF107, SMLR1, ZBTB44, CEP85L, WDFY3, RAD51B, MBTD1, SLX4IP, RANBP2, STRN, MKLN1, SLC39A6, ZNF181, KLHDC10, ATAD5, LRP6, METTL14, EPG5, ZNF252P, CEP78, CPLANE1, WAPL
